Organism: Saccharomyces cerevisiae S288C
Source: Gene Ontology annotations
Aspect: molecular function
Evidence codes: IBA biological aspect of ancestor; IDA direct assay; RCA reviewed computational analysis

Genes annotated directly (1):
- FOX2: enables, IDA PMID:1551874; IBA; RCA (part of carboxylic acid catabolic process; occurs in cytosol; has input (S)-3-hydroxybutanoyl-CoA(4-); has input NAD(1-); has output hydron); RCA (part of fatty acid oxidation; occurs in cytosol; has input (S)-3-hydroxyacyl-CoA; has input NAD(1-); has output hydron)

GO term: (3S)-3-hydroxyacyl-CoA dehydrogenase (NAD+) activity
Catalysis of the reaction: a (3S)-3-hydroxyacyl-CoA + NAD+ = a 3-oxoacyl-CoA + NADH + H+.
Identifier: GO:0003857
Parent terms: is a oxidoreductase activity, acting on the CH-OH group of donors, NAD or NADP as acceptor
